Organism: Danio rerio
Source: ZFIN single-gene phenotypes, by affected structure or process
Aspect: zebrafish anatomy

Genes whose perturbation gives this phenotype (4):
- pou5f3 (POU domain, class 5, transcription factor 3): (constricted) pou5f3<m793/m793> (AB) ZDB-PUB-080218-29
- cacnb4a (calcium voltage-gated channel auxiliary subunit beta 4a): (necrotic) WIK + MO1-cacnb4a ZDB-PUB-080124-6
- cacnb4b (calcium voltage-gated channel auxiliary subunit beta 4b): (necrotic) WIK + MO1-cacnb4b ZDB-PUB-080124-6
- ptbp1a (polypyrimidine tract binding protein 1a): (microtubule sparse) ptbp1a<p50ada> ZDB-PUB-090814-10; (microtubule disorganized) ptbp1a<p50ada> ZDB-PUB-090814-10

Phenotype: marginal blastomere
Cells (incompletely cleaved before the YSL forms), located at the surface just at the rim of the blastodisc, external to the deep blastomeres.
Identifier: ZFA:0000541
Synonyms: marginal blastomeres
Parent terms: is a blastomere
